Beta hydroxy acid dehydrogenases (BHAD)
Drosophila melanogaster, FlyBase gene groups

Identifier: FBgg0001738
Parent terms: subgroup of Ch-oh oxidoreductases, nad or nadp as acceptor (OXRNAD)

Members (2):
- Had1 (beta Hydroxy acid dehydrogenase 1)
- Had2 (beta Hydroxy acid dehydrogenase 2)
